Gene set: glycolipid biosynthetic process (GO:0009247)
Species: Danio rerio
Database: FishEnrichr library GO Biological Process 2018
Set type: genes annotated to a Gene Ontology biological process

Genes (21):
- dpm1 (dolichyl-phosphate mannosyltransferase subunit 1, catalytic)
- dpm2 (dolichyl-phosphate mannosyltransferase subunit 2, regulatory)
- dpm3 (dolichyl-phosphate mannosyltransferase subunit 3, regulatory)
- mppe1 (metallophosphoesterase 1)
- ndufab1a (NADH:ubiquinone oxidoreductase subunit AB1a)
- ndufab1b (NADH:ubiquinone oxidoreductase subunit AB1b)
- pgap2 (post-GPI attachment to proteins 2)
- pgap3 (post-GPI attachment to proteins phospholipase 3)
- piga (phosphatidylinositol glycan anchor biosynthesis, class A)
- pigb (phosphatidylinositol glycan anchor biosynthesis, class B)
- pigh (phosphatidylinositol glycan anchor biosynthesis, class H)
- pign (phosphatidylinositol glycan anchor biosynthesis, class N)
- pigo (phosphatidylinositol glycan anchor biosynthesis, class O)
- pigv (phosphatidylinositol glycan anchor biosynthesis, class V)
- pigw (phosphatidylinositol glycan anchor biosynthesis, class W)
- pyurf (PIGY upstream open reading frame)
- sccpdha.1 (saccharopine dehydrogenase a, tandem duplicate 1)
- sccpdha.2 (saccharopine dehydrogenase a, tandem duplicate 2)
- sccpdhb (saccharopine dehydrogenase b)
- si:ch73-49o8
- st3gal5 (ST3 beta-galactoside alpha-2,3-sialyltransferase 5)
